# Antigen-presenting cell, Skeletal muscle

Organism: Mus musculus
Source: CellMarker 2.0
Tissue: Skeletal muscle
Condition: normal

Marker genes (1):
- Myod1 (myogenic differentiation 1): experiment (PMID 33244879)

Cell Ontology: CL:0000145
Papers: Single-cell RNA sequencing and lipidomics reveal cell and lipid dynamics of fat infiltration in skeletal muscle. Journal of cachexia, sarcopenia and muscle 2020 (PMID 33244879)
